Transcription factor: MYBL1 (MYB proto-oncogene like 1)
Species: Homo sapiens
Database: ChEA3 tissue library, heart
Content: genes co-expressed with the factor in samples of this tissue

Co-expressed genes (300):
ZNF350, TMEM218, TAGAP, NCR3LG1, ZNF112, TTLL11, FAM227B, OPRK1, SPATA33, WRAP53, STPG1, HTN1, KRT8P50, ZNF239, TRPV3, QTRT2, TRPM8, BANK1, NWD1, RP11-482L11.1, DHRS2, BSN, FAM186B, AMER2, KRT8P42,
SLC14A2, GP1BA, PACC1, CALHM4, RP11-713H12.2, FPR2, MIA2, RPSAP52, FOXD1, RP11-209D20.2, FKBP1C, RP4-673D20.3, RP11-578F21.4, MARK2P17, DRC1, AC018442.1, RP11-146F11.3, OR2T3, OR5M7P, RP11-359P18.7, FEN1P1, WDR87, AC009120.8, KRT83, OR10G9,
GPR32, OR2T34, VN1R64P, SLC25A1P1, FAM170A, GOLM2P1, HDGFL1, MUCL1, KRT8P34, ELMOD1, DBX1, KRT8P21, RP11-510M2.4, CYP4F22, NMUR2, SYCN, RPL23AP75, KRT8P13, GLRA4, MCHR1, KRT8P37, GPR88, HSPA8P5, RGSL1, COL6A5,
WNT4, ESPNL, TESK2, RP11-334L9.1, ZNF177, SLC6A20, ZNF596, ZNF584, SH2D4B, SLC7A4, C7orf25, OSM, ADAMTS17, CYP27C1, DPY19L2P3, SLAMF6, SLC35D4, HOXA11, RBP5, ADAMTS7P3, SORCS2, CHRNB2, KBTBD6, RGL4, ABHD1,
SLC10A6, STX11, NECTIN3, SEC14L4, SYK, RTN4RL2, KXD1, APLF, PABPC5, SLC13A3, TTLL10, CEP128, CUX2, TLCD3B, WDFY4, NFKBID, SNX20, F2, APBA1, CTNNA2, NIF3L1, CCHCR1, OLA1P3, PANK2, LBX2,
SLC35E2A, DNALI1, PRKCD, SPAG16, PTPN6, GLB1L3, STK31, H4C1, GMEB2, MLLT3, MED19, SLC25A38, PTPRN2, THSD1, LRRC8C, ALOX5AP, PPP1R1B, EVC2, CCDC82, LEO1, SLC11A2, RSKR, RPH3AL, GRID2, LRAT,
SLC25A25, AGPAT3, HOMER2, IDH3B, CRLF3, TRAPPC4, KLHL29, NACAD, MRPS5, BIN2, AFTPH, SALL4P5, CHST14, FIGNL2, RIN2, SLC9A6, CYP4F29P, CC2D2A, PRDM5, WDR72, ZMIZ2, EPHB6, UVRAG, KRT8P46, RIC3,
ERCC6, SNW1, SAMD9, CDR2, TMEM200C, CPT1C, CLEC16A, SNX14, RSAD2, HERC2P9, INTS7, DIP2A, MC1R, MAPK13, CFI, RNF19B, IFIT2, OSBP2, PLPP2, ZNF639, ADGRA3, ZNF513, RIOX2, GTPBP1, TLE4,
AC087499.5, NUP54, CSK, ZNF414, CYP17A1, RPGR, KAT7, EDC4, KATNBL1, SMAD7, KIF3C, STAMBP, PKD1P6, RASSF2, EEF1E1, FKBP1A, WRNIP1, NANOG, ALG1L1P, MOB2, GCOM1, GTF2E2, SCRN3, RASEF, B4GALNT2,
TRAF4, NPTXR, NFATC1, STAG3L2, GABBR2, TARBP2, RGS2, NUP42, MTF1, CACTIN, PCGF1, WFDC1, DAPK3, ELFN1, TRIM47, TBCK, MR1, ZBTB46, PXK, VTA1, SCNM1, ADGRF1, LGI4, RP11-5P22.1, PLCB2,
PPIAP25, STAB2, CARD14, FHOD1, RAB3D, IKZF3, ROCK1P1, KEAP1, FAR2P1, SLC6A9, C5AR1, KDM5A, HCLS1, TRIM22, DGKA, MEN1, FBXO30, RAG2, CYP3A5, SEMA7A, MYD88, XAF1, RUBCN, TAP2, CAPN10,
GOLGA6L4, PKN2, REXO1L6P, C15orf61, SLC9A8, ACSM2A, DTNA, SRGAP2B, ARSJ, ACSM2B, DYNC2I1, MARF1, MGST1, PARP15, HSBP1, ADH1A, CDC73, PRSS3, AGBL4, ELP1, NAB2, ZNF671, FEN1, DNAJC1, SCARA3
